Organism: Rattus norvegicus
Source: MSigDB C2, Enrichment Map gene sets
Note: members projected from human orthologs

Genes (70):
Abl1, Ada, Aen, Afp, Bak1, Bax, Bcl2l11, Bin1, Brca2, Bub1, Casp2, Ccna2, Ccnb1, Ccne2, Cdk1, Cdk2, Cdk6, Cdkn1a, Chek1, Clca2, Dcp1b, Dedd, Fas, Flot2, Foxo3,
Gata1, Gdf15, Gramd4, Hagh, Hey2, Hsf1, Il1rap, Il4r, Itch, Jag2, Jak1, Kat5, Mapk11, Mapk14, Mdm2, Myc, Ndufs2, Nedd4l, Nsg1, Ntrk1, Pea15, Pfdn5, Pin1, Plk1, Plk3,
Plpp1, Pml, Prkacb, Rack1, Rad51, Rb1, Rchy1, Rela, Rnf43, Serpina1, Serpine1, Sfn, Sirt1, Sp1, Tp63, Tp73, Tuba1a, Ube4b, Wt1, Wwox

Pathway: PID_P73PATHWAY
